# PMC9538974-JCB 202111137 TableS3.xlsx-AD16 EX527 Up Genes GO BP-Unnamed 66

Organism: Homo sapiens
Source: Enrichr library Rummagene signatures
Set type: gene sets mined from supplementary tables of open-access papers
Resource: https://rummagene.com/

Labelled up (18):
BCL2L1, PLXNA3, MAP2K2, PAM, ABCA2, MET, TIPE3, PPFIA2, SETX, SIRPA, LAMB2, PALLD, FUT8, INHBA, DCX, NFASC, MINK1, DOCK2

Study: PMC9538974
